Organism: Homo sapiens
Source: Human Phenotype Ontology gene annotations

Genes with this phenotype in their diseases (196):
- CHD7: Normosmic congenital hypogonadotropic hypogonadism (ORPHA:432, very frequent); hypogonadotropic hypogonadism 7 with or without anosmia (OMIM:146110, 1/1); Kallmann syndrome (ORPHA:478, very frequent)
- PROKR2: Normosmic congenital hypogonadotropic hypogonadism (ORPHA:432, very frequent); hypogonadotropic hypogonadism 7 with or without anosmia (OMIM:146110, 1/1); Kallmann syndrome (ORPHA:478, very frequent)
- TSPY1: Chromosome Y microdeletion syndrome (ORPHA:1646, very frequent)
- IFT172: Bardet-Biedl syndrome (ORPHA:110, occasional)
- FAM111A: Autosomal dominant Kenny-Caffey syndrome (ORPHA:93325, frequent)
- BCL11A: 2p15p16.1 microdeletion syndrome (ORPHA:261349, occasional)
- MAGEL2: Prader-Willi syndrome due to paternal deletion of 15q11q13 type 2 (ORPHA:177904, frequent); Prader-Willi syndrome due to paternal deletion of 15q11q13 type 1 (ORPHA:177901, frequent); Schaaf-Yang syndrome (ORPHA:398069, frequent); 1 more
- DDX3Y: Chromosome Y microdeletion syndrome (ORPHA:1646, very frequent)
- CUL7: 3M syndrome 1 (OMIM:273750)
- CFTR: Male infertility with azoospermia or oligozoospermia due to single gene mutation (ORPHA:399805, very frequent)
- FANCM: spermatogenic failure 28 (OMIM:618086, 3/3); Male infertility with azoospermia or oligozoospermia due to single gene mutation (ORPHA:399805, very frequent)
- MKS1: Bardet-Biedl syndrome (ORPHA:110, occasional)
- LHCGR: familial male-limited precocious puberty (OMIM:176410)
- RNF113A: trichothiodystrophy 5, nonphotosensitive (OMIM:300953, 2/2)
- SRY: 46,XX testicular difference of sex development (ORPHA:393, very frequent); 46,XY partial gonadal dysgenesis (ORPHA:251510, very frequent)
- HDAC8: Cornelia de Lange syndrome 5 (OMIM:300882)
- BBS7: Bardet-Biedl syndrome (ORPHA:110, occasional)
- RPL10L (ribosomal protein L10 like): spermatogenic failure 63 (OMIM:619689, 2/2); Male infertility with azoospermia or oligozoospermia due to single gene mutation (ORPHA:399805, very frequent)
- SRA1: hypogonadotropic hypogonadism 7 with or without anosmia (OMIM:146110, 1/1)
- TERB1: Male infertility with azoospermia or oligozoospermia due to single gene mutation (ORPHA:399805, very frequent)
- SEMA3A: hypogonadotropic hypogonadism 7 with or without anosmia (OMIM:146110, 1/1); hypogonadotropic hypogonadism 16 with or without anosmia (OMIM:614897); Kallmann syndrome (ORPHA:478, very frequent)
- BBS9: Bardet-Biedl syndrome (ORPHA:110, occasional)
- ERCC4: Xeroderma pigmentosum (ORPHA:910, occasional)
- SHOC1: Male infertility with azoospermia or oligozoospermia due to single gene mutation (ORPHA:399805, very frequent)
- NDN (necdin, MAGE family member): Prader-Willi syndrome due to paternal deletion of 15q11q13 type 2 (ORPHA:177904, frequent); Prader-Willi syndrome due to paternal deletion of 15q11q13 type 1 (ORPHA:177901, frequent); Prader-Willi syndrome due to maternal uniparental disomy of chromosome 15 (ORPHA:98754, frequent)
- OGT: intellectual developmental disorder, X-linked 106 (OMIM:300997, 1/3)
- ZFPM2: 46,XY partial gonadal dysgenesis (ORPHA:251510, very frequent)
- IL17RD: Kallmann syndrome (ORPHA:478, very frequent)
- GNRHR: Normosmic congenital hypogonadotropic hypogonadism (ORPHA:432, very frequent); hypogonadotropic hypogonadism 7 with or without anosmia (OMIM:146110, 1/1)
- AXL: hypogonadotropic hypogonadism 7 with or without anosmia (OMIM:146110, 1/1)
- DKC1: dyskeratosis congenita, X-linked (OMIM:305000)
- PDHA2: Male infertility with azoospermia or oligozoospermia due to single gene mutation (ORPHA:399805, very frequent)
- XPA: Xeroderma pigmentosum (ORPHA:910, occasional)
- NSMF: Normosmic congenital hypogonadotropic hypogonadism (ORPHA:432, very frequent); hypogonadotropic hypogonadism 9 with or without anosmia (OMIM:614838); hypogonadotropic hypogonadism 7 with or without anosmia (OMIM:146110, 1/1)
- SPINK2: Male infertility with azoospermia or oligozoospermia due to single gene mutation (ORPHA:399805, very frequent)
- CCDC141: hypogonadotropic hypogonadism 7 with or without anosmia (OMIM:146110, 1/1); Kallmann syndrome (ORPHA:478, very frequent)
- CYP11A1 (cytochrome P450 family 11 subfamily A member 1): Inherited isolated adrenal insufficiency due to partial CYP11A1 deficiency (ORPHA:289548, very frequent); 46,XY difference of sex development-adrenal insufficiency due to CYP11A1 deficiency (ORPHA:168558, very frequent)
- KLHL10: Male infertility with azoospermia or oligozoospermia due to single gene mutation (ORPHA:399805, very frequent)
- NAA10: Ogden syndrome (OMIM:300855, 1/8)
- MKKS: Bardet-Biedl syndrome (ORPHA:110, occasional)
- HESX1: Combined pituitary hormone deficiencies, genetic forms (ORPHA:95494, frequent); Kallmann syndrome (ORPHA:478, very frequent)
- GLI2: Combined pituitary hormone deficiencies, genetic forms (ORPHA:95494, frequent)
- BBS4: Bardet-Biedl syndrome (ORPHA:110, occasional)
- MAP3K7: cardiospondylocarpofacial syndrome (OMIM:157800, 2/2)
- SYCE1: Male infertility with azoospermia or oligozoospermia due to single gene mutation (ORPHA:399805, very frequent)
- RNF212: Male infertility with azoospermia or oligozoospermia due to single gene mutation (ORPHA:399805, very frequent)
- THOC2: X-linked intellectual disability-short stature-overweight syndrome (ORPHA:457240, occasional)
- CATIP: Male infertility with azoospermia or oligozoospermia due to single gene mutation (ORPHA:399805, very frequent)
- WWOX: 46,XY partial gonadal dysgenesis (ORPHA:251510, very frequent)
- LEPR: Obesity due to leptin receptor gene deficiency (ORPHA:179494, very frequent)
- DNAJC19: 3-methylglutaconic aciduria type 5 (OMIM:610198)
- ZPR1: growth restriction, hypoplastic kidneys, alopecia, and distinctive facies (OMIM:619321, 1/1)
- MCM8: premature ovarian failure 10 (OMIM:612885)
- RSPO1 (R-spondin 1): palmoplantar keratoderma-XX sex reversal-predisposition to squamous cell carcinoma syndrome (OMIM:610644)
- VAMP7: 46,XY partial gonadal dysgenesis (ORPHA:251510, very frequent)
- WDPCP (WD repeat containing planar cell polarity effector): Bardet-Biedl syndrome (ORPHA:110, occasional)
- SOX9: 46,XX testicular difference of sex development (ORPHA:393, very frequent); 46,XY partial gonadal dysgenesis (ORPHA:251510, very frequent); 46,XY sex reversal 10 (OMIM:616425, occasional)
- TBC1D20: Warburg micro syndrome 4 (OMIM:615663, 1/2)
- MAP3K1: 46,XY partial gonadal dysgenesis (ORPHA:251510, very frequent)
- IFT27: Bardet-Biedl syndrome (ORPHA:110, occasional)
- WT1: 46,XY partial gonadal dysgenesis (ORPHA:251510, very frequent)
- SOX10: hypogonadotropic hypogonadism 7 with or without anosmia (OMIM:146110, 1/1); Kallmann syndrome (ORPHA:478, very frequent)
- PROK2 (prokineticin 2): Normosmic congenital hypogonadotropic hypogonadism (ORPHA:432, very frequent); hypogonadotropic hypogonadism 4 with or without anosmia (OMIM:610628); hypogonadotropic hypogonadism 7 with or without anosmia (OMIM:146110, 1/1); 1 more
- NPHP1: Bardet-Biedl syndrome (ORPHA:110, occasional)
- DAZ3: Chromosome Y microdeletion syndrome (ORPHA:1646, very frequent)
- XRCC2: Male infertility with azoospermia or oligozoospermia due to single gene mutation (ORPHA:399805, very frequent); spermatogenic failure 50 (OMIM:619145, 2/2)
- SYCP3 (synaptonemal complex protein 3): Male infertility with azoospermia or oligozoospermia due to single gene mutation (ORPHA:399805, very frequent)
- CT55: Male infertility with azoospermia or oligozoospermia due to single gene mutation (ORPHA:399805, very frequent)
- ZSWIM7 (zinc finger SWIM-type containing 7): Male infertility with azoospermia or oligozoospermia due to single gene mutation (ORPHA:399805, very frequent)
- CYP17A1 (cytochrome P450 family 17 subfamily A member 1): 46,XY difference of sex development due to isolated 17,20-lyase deficiency (ORPHA:90796, frequent)
- NANOS1: Male infertility with azoospermia or oligozoospermia due to single gene mutation (ORPHA:399805, very frequent)
- B4GAT1: muscular dystrophy-dystroglycanopathy (congenital with brain and eye anomalies), type A13 (OMIM:615287, 1/4)
- CDKN1C: Intrauterine growth restriction-short stature-early adult-onset diabetes syndrome (ORPHA:436144, very frequent)
- KCNJ6: Keppen-Lubinsky syndrome (ORPHA:435628, frequent)
- SEMA3E: hypogonadotropic hypogonadism 7 with or without anosmia (OMIM:146110, 1/1)
- NHLH2: Normosmic congenital hypogonadotropic hypogonadism (ORPHA:432, very frequent)
- NDNF: Kallmann syndrome (ORPHA:478, very frequent)
- SLC39A4: acrodermatitis enteropathica (OMIM:201100)
- PNLDC1: spermatogenic failure 57 (OMIM:619528, 4/4); Male infertility with azoospermia or oligozoospermia due to single gene mutation (ORPHA:399805, very frequent)
- STAG3: Male infertility with azoospermia or oligozoospermia due to single gene mutation (ORPHA:399805, very frequent)
- BBS5: Bardet-Biedl syndrome (ORPHA:110, occasional)
- KDM5C: intellectual developmental disorder, X-linked, syndromic, Claes-Jensen type (OMIM:300534, 3/29); KDM5C-related syndromic X-linked intellectual disability (ORPHA:85279, occasional)
- DHX37: 46,XY partial gonadal dysgenesis (ORPHA:251510, very frequent); Testicular regression syndrome (ORPHA:983, very frequent)
- MSH5: Male infertility with azoospermia or oligozoospermia due to single gene mutation (ORPHA:399805, very frequent)
- SDCCAG8: Bardet-Biedl syndrome (ORPHA:110, occasional)
- BRCC3: Moyamoya angiopathy-short stature-facial dysmorphism-hypergonadotropic hypogonadism syndrome (ORPHA:280679, occasional)
- ERCC3: Xeroderma pigmentosum (ORPHA:910, occasional)
- TERB2: Male infertility with azoospermia or oligozoospermia due to single gene mutation (ORPHA:399805, very frequent)
- ERCC2 (ERCC excision repair 2, TFIIH core complex helicase subunit): Xeroderma pigmentosum (ORPHA:910, occasional)
- FBXO43: Male infertility with azoospermia or oligozoospermia due to single gene mutation (ORPHA:399805, very frequent)
- CDK4: primary autosomal recessive microcephaly 31 (OMIM:621507, 1/1)
- BBS12: Bardet-Biedl syndrome (ORPHA:110, occasional)
- DCAF17: Woodhouse-Sakati syndrome (ORPHA:3464, very frequent); Woodhouse-Sakati syndrome (OMIM:241080)
- DAZ1: Chromosome Y microdeletion syndrome (ORPHA:1646, very frequent)
- DUSP6 (dual specificity phosphatase 6): Normosmic congenital hypogonadotropic hypogonadism (ORPHA:432, very frequent); hypogonadotropic hypogonadism 7 with or without anosmia (OMIM:146110, 1/1); Kallmann syndrome (ORPHA:478, very frequent)
- HSD3B2: Congenital adrenal hyperplasia due to 3-beta-hydroxysteroid dehydrogenase deficiency (ORPHA:90791, occasional)
- TYMS: digenic dyskeratosis congenita (OMIM:620040, 1/11)
- CHRM3: Prune belly syndrome (ORPHA:2970, frequent)
- CFAP418: Bardet-Biedl syndrome (ORPHA:110, occasional)
- TCTN3: Orofaciodigital syndrome type 4 (ORPHA:2753, very frequent)
- PQBP1: X-linked intellectual disability, Sutherland-Haan type (ORPHA:93950, frequent); Renpenning syndrome (OMIM:309500, 10/28)
- DNHD1: Male infertility with azoospermia or oligozoospermia due to single gene mutation (ORPHA:399805, very frequent)
- SCLT1: Bardet-Biedl syndrome (ORPHA:110, occasional)
- ARL6: Bardet-Biedl syndrome 1 (OMIM:209900); Bardet-Biedl syndrome (ORPHA:110, occasional)
- BBIP1: Bardet-Biedl syndrome (ORPHA:110, occasional)
- GNRH1: Normosmic congenital hypogonadotropic hypogonadism (ORPHA:432, very frequent); hypogonadotropic hypogonadism 12 with or without anosmia (OMIM:614841); hypogonadotropic hypogonadism 7 with or without anosmia (OMIM:146110, 1/1)
- SOHLH1: Male infertility with azoospermia or oligozoospermia due to single gene mutation (ORPHA:399805, very frequent)
- IFT74: Bardet-Biedl syndrome (ORPHA:110, occasional)
- CYB5A: 46,XY difference of sex development due to isolated 17,20-lyase deficiency (ORPHA:90796, frequent)
- POU1F1: Combined pituitary hormone deficiencies, genetic forms (ORPHA:95494, frequent)
- GCNA: Male infertility with azoospermia or oligozoospermia due to single gene mutation (ORPHA:399805, very frequent)
- TEX15: spermatogenic failure 25 (OMIM:617960, 3/3); Male infertility with azoospermia or oligozoospermia due to single gene mutation (ORPHA:399805, very frequent)
- PROP1: Combined pituitary hormone deficiencies, genetic forms (ORPHA:95494, frequent); Non-acquired panhypopituitarism (ORPHA:90695, frequent)
- POLA1: X-linked intellectual disability, Van Esch type (ORPHA:163976, very frequent)
- BBS2: Bardet-Biedl syndrome (ORPHA:110, occasional)
- FGFR1: Normosmic congenital hypogonadotropic hypogonadism (ORPHA:432, very frequent); hypogonadotropic hypogonadism 7 with or without anosmia (OMIM:146110, 1/1); Kallmann syndrome (ORPHA:478, very frequent)
- TDRD9: Male infertility with azoospermia or oligozoospermia due to single gene mutation (ORPHA:399805, very frequent)
- EMX2: Normosmic congenital hypogonadotropic hypogonadism (ORPHA:432, very frequent); Kallmann syndrome (ORPHA:478, very frequent)
- CYP19A1: Aromatase excess syndrome (ORPHA:178345, occasional)
- FGF17: Normosmic congenital hypogonadotropic hypogonadism (ORPHA:432, very frequent); hypogonadotropic hypogonadism 7 with or without anosmia (OMIM:146110, 1/1); Kallmann syndrome (ORPHA:478, very frequent)
- OCA2: Prader-Willi syndrome due to paternal deletion of 15q11q13 type 2 (ORPHA:177904, frequent); Prader-Willi syndrome due to paternal deletion of 15q11q13 type 1 (ORPHA:177901, frequent); Prader-Willi syndrome due to maternal uniparental disomy of chromosome 15 (ORPHA:98754, frequent)
- SOX3: 46,XX testicular difference of sex development (ORPHA:393, very frequent); Non-acquired panhypopituitarism (ORPHA:90695, frequent)
- LZTFL1: Bardet-Biedl syndrome (ORPHA:110, occasional)
- SAMD9: MIRAGE syndrome (OMIM:617053, 3/6)
- ALMS1 (ALMS1 centrosome and basal body associated protein): Alström syndrome (ORPHA:64, occasional)
- PMM2: PMM2-CDG (ORPHA:79318, occasional)
- LEP (leptin): Obesity due to congenital leptin deficiency (ORPHA:66628, very frequent); obesity due to congenital leptin deficiency (OMIM:614962)
- TEX11: Male infertility with azoospermia or oligozoospermia due to single gene mutation (ORPHA:399805, very frequent)
- NR0B1: 46,XX testicular difference of sex development (ORPHA:393, very frequent); X-linked adrenal hypoplasia congenita (ORPHA:95702, frequent); 46,XY partial gonadal dysgenesis (ORPHA:251510, very frequent)
- FBN1: Neonatal Marfan syndrome (ORPHA:284979, very frequent)
- TAF4B: Male infertility with azoospermia or oligozoospermia due to single gene mutation (ORPHA:399805, very frequent)
- FEZF1: hypogonadotropic hypogonadism 7 with or without anosmia (OMIM:146110, 1/1); hypogonadotropic hypogonadism 22 with or without anosmia (OMIM:616030, 3/3); Kallmann syndrome (ORPHA:478, very frequent)
- CUL4B: intellectual developmental disorder, X-linked, syndromic, Cabezas type (OMIM:300354, 10/15); X-linked intellectual disability, Cabezas type (ORPHA:85293, frequent)
- TAC3: Normosmic congenital hypogonadotropic hypogonadism (ORPHA:432, very frequent); hypogonadotropic hypogonadism 7 with or without anosmia (OMIM:146110, 1/1)
- SIM1: SIM1-related Prader-Willi-like syndrome (ORPHA:398079, frequent)
- REL: 2p15p16.1 microdeletion syndrome (ORPHA:261349, occasional)
- RBMY1A1: Chromosome Y microdeletion syndrome (ORPHA:1646, very frequent)
- TEX14: Male infertility with azoospermia or oligozoospermia due to single gene mutation (ORPHA:399805, very frequent)
- USP9Y (ubiquitin specific peptidase 9 Y-linked): Chromosome Y microdeletion syndrome (ORPHA:1646, very frequent)
- FSHB: Isolated follicle stimulating hormone deficiency (ORPHA:52901, very frequent); hypogonadotropic hypogonadism 24 without anosmia (OMIM:229070)
- CCDC28B: Bardet-Biedl syndrome 1 (OMIM:209900)
- OTX2 (orthodenticle homeobox 2): Combined pituitary hormone deficiencies, genetic forms (ORPHA:95494, frequent)
- CTDP1: congenital cataracts-facial dysmorphism-neuropathy syndrome (OMIM:604168, occasional)
- GLI3 (GLI family zinc finger 3): Pallister-Hall syndrome (ORPHA:672, occasional); Pallister-Hall syndrome (OMIM:146510)
- LHX4: Combined pituitary hormone deficiencies, genetic forms (ORPHA:95494, frequent)
- ZMYND15: Male infertility with azoospermia or oligozoospermia due to single gene mutation (ORPHA:399805, very frequent)
- FOXA2: Combined pituitary hormone deficiencies, genetic forms (ORPHA:95494, frequent)
- XPO1: 2p15p16.1 microdeletion syndrome (ORPHA:261349, occasional)
- SPAG17: Male infertility with azoospermia or oligozoospermia due to single gene mutation (ORPHA:399805, very frequent)
- CEP19: Bardet-Biedl syndrome (ORPHA:110, occasional)
- TOGARAM1: Joubert syndrome 37 (OMIM:619185, 2/4)
- DAZ4: Chromosome Y microdeletion syndrome (ORPHA:1646, very frequent)
- PHF8: X-linked intellectual disability, Siderius type (ORPHA:85287, frequent)
- BBS1: Bardet-Biedl syndrome 1 (OMIM:209900); Bardet-Biedl syndrome (ORPHA:110, occasional)
- ARX: X-linked lissencephaly with abnormal genitalia (OMIM:300215)
- ATRX (ATRX chromatin remodeler): intellectual disability-hypotonic facies syndrome, X-linked, 1 (OMIM:309580)
- SCAPER: Bardet-Biedl syndrome (ORPHA:110, occasional)
- DCC: Kallmann syndrome (ORPHA:478, very frequent)
- TTC8: Bardet-Biedl syndrome (ORPHA:110, occasional)
- KISS1R: Normosmic congenital hypogonadotropic hypogonadism (ORPHA:432, very frequent); hypogonadotropic hypogonadism 8 with or without anosmia (OMIM:614837); hypogonadotropic hypogonadism 7 with or without anosmia (OMIM:146110, 1/1)
- CEP290: Bardet-Biedl syndrome (ORPHA:110, occasional)
- NR5A1: 46,XX testicular difference of sex development (ORPHA:393, very frequent); 46,XY partial gonadal dysgenesis (ORPHA:251510, very frequent); Male infertility with azoospermia or oligozoospermia due to single gene mutation (ORPHA:399805, very frequent)
- HSPG2: Schwartz-Jampel syndrome type 1 (OMIM:255800); Schwartz-Jampel syndrome (ORPHA:800, occasional)
- RAB18: Warburg micro syndrome 3 (OMIM:614222)
- FGF8: Normosmic congenital hypogonadotropic hypogonadism (ORPHA:432, very frequent); hypogonadotropic hypogonadism 7 with or without anosmia (OMIM:146110, 1/1); Kallmann syndrome (ORPHA:478, very frequent)
- FMR1: Xq27.3q28 duplication syndrome (ORPHA:261483, very frequent)
- BBS10: Bardet-Biedl syndrome (ORPHA:110, occasional)
- TACR3: Normosmic congenital hypogonadotropic hypogonadism (ORPHA:432, very frequent); hypogonadotropic hypogonadism 11 with or without anosmia (OMIM:614840); hypogonadotropic hypogonadism 7 with or without anosmia (OMIM:146110, 1/1); 1 more
- RLIM: intellectual disability, X-linked 61 (OMIM:300978)
- XPC: Xeroderma pigmentosum (ORPHA:910, occasional)
- RPL10: intellectual developmental disorder, X-linked, syndromic 35 (OMIM:300998, 1/4); X-linked intellectual disability-cerebellar hypoplasia-spondylo-epiphyseal dysplasia syndrome (ORPHA:459070, occasional)
- MOV10L1: Male infertility with azoospermia or oligozoospermia due to single gene mutation (ORPHA:399805, very frequent)
- DNAH10: Male infertility with azoospermia or oligozoospermia due to single gene mutation (ORPHA:399805, very frequent)
- TRIM32: Bardet-Biedl syndrome (ORPHA:110, occasional)
- DMXL2: polyendocrine-polyneuropathy syndrome (OMIM:616113, 3/3); Polyendocrine-polyneuropathy syndrome (ORPHA:453533, frequent)
- GATA4: 46,XY partial gonadal dysgenesis (ORPHA:251510, very frequent)
- GBA2: Autosomal recessive spastic paraplegia type 46 (ORPHA:320391, occasional)
- SNRPN (small nuclear ribonucleoprotein polypeptide N): Prader-Willi syndrome due to paternal deletion of 15q11q13 type 2 (ORPHA:177904, frequent); Prader-Willi syndrome due to paternal deletion of 15q11q13 type 1 (ORPHA:177901, frequent); Prader-Willi syndrome due to maternal uniparental disomy of chromosome 15 (ORPHA:98754, frequent)
- SPRY4: Normosmic congenital hypogonadotropic hypogonadism (ORPHA:432, very frequent); hypogonadotropic hypogonadism 7 with or without anosmia (OMIM:146110, 1/1); Kallmann syndrome (ORPHA:478, very frequent)
- PHF6: Borjeson-Forssman-Lehmann syndrome (ORPHA:127, very frequent)
- PHGDH: PHGDH deficiency (OMIM:601815)
- MEIOB: Male infertility with azoospermia or oligozoospermia due to single gene mutation (ORPHA:399805, very frequent)
- SATB2: SATB2-associated syndrome due to a chromosomal rearrangement (ORPHA:251028, frequent); 2q32q33 deletion syndrome (ORPHA:251019, occasional)
- KISS1: Normosmic congenital hypogonadotropic hypogonadism (ORPHA:432, very frequent); hypogonadotropic hypogonadism 7 with or without anosmia (OMIM:146110, 1/1)
- CYP11B1: congenital adrenal hyperplasia due to 11-beta-hydroxylase deficiency (OMIM:202010, 5/7)
- RBBP7: X-linked spermatogenic failure 9 (OMIM:301137, 2/2); Male infertility with azoospermia or oligozoospermia due to single gene mutation (ORPHA:399805, very frequent)
- MBTPS2: BRESEK syndrome (ORPHA:85284, frequent)
- WDR11: Normosmic congenital hypogonadotropic hypogonadism (ORPHA:432, very frequent); hypogonadotropic hypogonadism 7 with or without anosmia (OMIM:146110, 1/1); hypogonadotropic hypogonadism 14 with or without anosmia (OMIM:614858, 2/5); 1 more
- SLC29A3: H syndrome (ORPHA:168569, very frequent)
- ANOS1: hypogonadotropic hypogonadism 7 with or without anosmia (OMIM:146110, 1/1); hypogonadotropic hypogonadism 1 with or without anosmia (OMIM:308700); Kallmann syndrome (ORPHA:478, very frequent)
- DAZ2: Chromosome Y microdeletion syndrome (ORPHA:1646, very frequent)
- FLRT3: hypogonadotropic hypogonadism 7 with or without anosmia (OMIM:146110, 1/1); Kallmann syndrome (ORPHA:478, very frequent)
- DDB2 (damage specific DNA binding protein 2): Xeroderma pigmentosum (ORPHA:910, occasional)
- CCDC34: Male infertility with azoospermia or oligozoospermia due to single gene mutation (ORPHA:399805, very frequent)
- HS6ST1: Normosmic congenital hypogonadotropic hypogonadism (ORPHA:432, very frequent); hypogonadotropic hypogonadism 7 with or without anosmia (OMIM:146110, 1/1); hypogonadotropic hypogonadism 15 with or without anosmia (OMIM:614880); 1 more
- ERCC5 (ERCC excision repair 5, endonuclease): Xeroderma pigmentosum (ORPHA:910, occasional)

Genes in whose patients this phenotype was looked for and not seen (1):
- CEP112 (centrosomal protein 112): spermatogenic failure 44 (OMIM:619044, 0/2)

Phenotype: Decreased testicular size
Reduced volume of the testicle (the male gonad).
Identifier: HP:0008734
Synonyms: Decreased testicular volume; Hypoplastic testes; Reduced testicular volume; Small testes; Small testis; Testicular hypoplasia
Parent terms: is a Hypoplastic male external genitalia; is a Aplasia/Hypoplasia of the testes
